Organism: Mus musculus
Source: DIANA-TarBase v9

Targets supported by HITS-CLIP (3):
- Gvin1 (GTPase, very large interferon inducible 1)
- Cry2 (cryptochrome circadian regulator 2)
- Rrm1 (ribonucleotide reductase M1)

microRNA: mmu-miR-682
